glucose 1-dehydrogenase (NAD+) activity
Rattus norvegicus, Gene Ontology annotations

Catalysis of the reaction: D-glucose + NAD+ = D-glucono-1,5-lactone + NADH.

Identifier: GO:0047934
Parent terms: is a glucose 1-dehydrogenase [NAD(P)+] activity
Aspect: molecular function
Evidence codes: ISO sequence orthology

Genes annotated directly (1):
- H6pd (hexose-6-phosphate dehydrogenase (glucose 1-dehydrogenase)): enables, ISO
